Organism: Candidozyma auris
Source: Gene Ontology annotations
Aspect: biological process
Evidence codes: IEA electronic annotation

Genes annotated directly (2):
- CJI97_002367: acts upstream of or within, IEA
- CJI97_004410: acts upstream of or within, IEA

GO term: attachment of GPI anchor to protein
A transamidation reaction that results in the cleavage of the polypeptide chain and the concomitant transfer of the GPI anchor to the newly formed carboxy-terminal amino acid of the anchored protein. The cleaved C-terminal contains the C-terminal GPI signal sequence of the newly synthesized polypeptide chain.
Identifier: GO:0016255
Parent terms: is a protein maturation; part of GPI anchored protein biosynthesis
